ZNF623 (zinc finger protein 623)
Homo sapiens, ChEA3 tissue library, skin

Content: genes co-expressed with the factor in samples of this tissue

Co-expressed genes (300):
ZNF562, NRDE2, ZBTB37, SFT2D2, ZNF280D, HELB, CLN5, MON2, ZNF445, VPS13B, TRPM7, BIRC6, NOPCHAP1, BAZ2B, FAM241A, OPHN1, SMG1, ATF7IP, UBR5, KMT2C, PCDHA4, FRYL, KIAA1328, KYNU, HLA-L,
MBD5, MED13, NKTR, KMT2A, ZSCAN25, CFLAR, RP11-124L9.2, ANKRD50, NF1, CLASP2, AGO3, SMAD2, L2HGDH, DDX17, UGGT2, SPG11, DENND1B, ELF2, CCDC144BP, RPAP2, PUS7L, THADA, DYRK1A, DCAF16, UBN2,
ZNF471, NOTCH2NLA, WDPCP, SLC60A2, RBM39, PEX26, TTC34, CCDC125, ZNF37A, NAIP, CHD2, GPATCH2L, C12orf76, AVL9, DMTF1, FGF13, ZNF8, TIGD1, SSH2, ZNF460, ICE2, NFX1, ZNF736, MGA, NCOR1,
RBM12B, FTO, MDM4, PARP15, SHPRH, RNF125, ATM, ATP9B, HERC2P9, CDKL5, TAOK1, BRWD1, ZNF587, SCAND2P, CEP192, HLA-DQA1, ZNF776, ODF2L, SPICE1, PHYKPL, NUFIP2, ALG10B, RPS6KA5, ADAMTSL3, MORC4,
UNC80, TCAF2, ABCC9, FAM228B, SMAD4, ATP10B, SLC35E3, ORC4, ATP6V0A2, TNRC6B, ZNF264, KDM5A, ZBED6, LRCH3, MAPKAPK5, PEAK1, NCBP3, PARP8, RP11-445J14.1, MKLN1, CENPC, KLRD1, RALGAPB, AP000769.1, ZNF506,
SZT2, BRAF, FRK, ACOT11, CHD6, KCNB1, NR2C2, ZNF621, ZNF37BP, DDHD1, CYSLTR1, VPS13C, ARHGEF9, ASB3, ZNF780B, ANGEL2, ERVW-1, DNAJB14, KANSL1, ASH1L, ATR, TAS2R3, REL, TNKS, MYSM1,
ZNF670-ZNF695, TUT4, KPNA5, MFSD1P1, INTU, OLA1P3, RP11-252A24.2, NRIP1, EPC1, WASH5P, FSIP2, BPTF, PHF3, TET2, ZNF431, EFHC1, BX004987.1, WTIP, RP11-848G14.5, CEP350, ATAD2B, DPY19L3, WDFY3, ZNF780A, SHISA9,
EYS, POGZ, PPIP5K2, AC008072.1, RP11-153M7.3, MIPOL1, GADL1, KDM4C, DUXAP9, ZNF207, NBPF1, RP11-1023L17.1, ZKSCAN8, CYP3A5, DENND3, NPHP3, RALGAPA1, RABGAP1L, XRCC2, PFN1P2, ANKRD36B, APOL4, TAF1, TMPPE, RP11-289A15.1,
SMG1P3, OGT, SLC2A3P4, ZNF814, BOD1L1, SCAF11, SP1, PGBD2, MCF2L2, ZNF26, PHF12, LPP, CFAP69, MSI2, CAND1, ZC3H6, ELMO1, CCDC144A, ZNF519, POU2F1, ZC3H11D, DENND4C, WDR5B, PHF14, PCNX1,
ZNF844, HERC1, HELZ, SPDYE16, CDK13, SCART1, KAT6A, TFDP2, TPH2, ABI2, EDRF1, FNTA, ADAM32, ZKSCAN1, MPV17L, SMG1P1, B4GALNT2, BTAF1, TMEM161B, ADAM22, TEX9, ZNF75BP, STARD9, ANKRD36, MTRFR,
RBM15, POLR1HASP, GALR1, TTC14, NFAT5, CFAP54, KDM3A, USP34, SULT1B1, MEGF11, KIAA0586, GTF2I, ZDHHC21, SETDB1, CTD-2554C21.2, BLTP1, CCDC122, FNBP4, ARID1B, CEP68, RP11-674I16.1, USP24, RICTOR, ALPK1, ELK4,
RP11-274B21.1, SHROOM4, DNAJC24, FAR2P2, KATNAL2, SETX, MED28, SFMBT2, TTC7B, SETD5, BLOC1S6, PGAP1, DNAJC10, POLR2J3, POMK, TANC2, RBM22P4, SECISBP2, PHF20L1, CBFA2T2, SMCHD1, CYB5R4, DIS3, NCOA2, METTL21AP1
